neutral L-amino acid:sodium symporter activity
Gallus gallus, Gene Ontology annotations

Enables the transfer of a solute or solutes from one side of a membrane to the other according to the reaction: neutral L-amino acid(out) + Na+(out) = neutral L-amino acid(in) + Na+(in).

Identifier: GO:0005295
Synonyms: neutral amino acid:sodium symporter activity
Parent terms: is a amino acid:sodium symporter activity; is a neutral L-amino acid transmembrane transporter activity
Child terms with annotated genes: glycine:sodium symporter activity (2); L-asparagine:sodium symporter activity (1)
Aspect: molecular function
Evidence codes: IEA electronic annotation; ISS sequence or structural similarity

Genes annotated directly (3):
- SLC38A2 (solute carrier family 38 member 2): enables, ISS
- SLC38A4 (solute carrier family 38 member 4): enables, IEA
- SLC6A15 (solute carrier family 6 member 15): enables, IEA

Further genes annotated to more specific terms (1):
SLC6A9
